R3HDM4 (Homo sapiens): relations recorded in curated interaction databases

R3HDM4 interacts with APEX1 (BioGRID) [PMID 28986522]; H2BC9 (IntAct/BioGRID) [PMID 30021884]; NPM1 (IntAct/BioGRID) [PMID 30021884]; RARA (BioGRID) [PMID 30021884]; UBC (BioGRID) [PMID 23314748]; ZRANB1 (BioGRID) [PMID 35944360].